Organism: Homo sapiens
Source: ChEA3 tissue library, muscle
Content: genes co-expressed with the factor in samples of this tissue

Co-expressed genes (300):
TTYH3, FAM171A1, GLI3, RBM15B, MEX3A, SMO, DCAF7, KCTD15, ATXN7L3, TCF3, MARCKSL1, HNRNPA0, KIRREL1, HNRNPUL1, TEAD2, ITM2C, NYNRIN, GLI2, PLEKHG2, CMTM3, FGD1, SLC25A6, SSBP3, SRC, SPIN1,
SEPTIN8, PLCG1, DBN1, MAGED1, MDFI, LLGL1, GNB1, MAGED2, DVL3, CRACD, PARD6G, YWHAZ, PRXL2B, CTNND1, ZCCHC3, PRRC2B, SALL2, ARHGAP39, RAI1, PTPN9, WASF2, SPINDOC, GPR161, ARHGEF17, GID8,
SOX12, VAV2, TCAF1, TSPYL4, SMARCA4, VANGL2, NISCH, MTCL2, ERF, AGRN, GATAD2A, CYTH2, KHDRBS1, PXDN, PHC1, ROBO1, DAPK1, TRIM27, GPR107, IGF2BP2, F7, PBX2, SACK1H, ARHGAP23, SEPTIN2,
PLXNB2, SMARCE1, NONO, SYNGAP1, ZNF711, IGF2BP1, CHD4, FOXO3B, SGPL1, TET3, FUBP3, MEIS3P2, NME4, PTPRD, PRMT6, WLS, PCDHB2, APP, MARCKS, MAGED4B, FSCN1, TUBB, TNRC18, TCF12, BCL9,
EPHB4, SND1, CAPRIN1, CPXM1, FBN3, ZMIZ1, ADGRL1, CPSF1, NLGN3, SPTBN2, KCTD12, MACROH2A2, TGIF2, AKT1, ADNP2, MARVELD1, CREB3L2, SH3BP4, SMARCC1, MED22, EFNB2, NXPH2, HIP1, PTBP1, SDC3,
ACIN1, ZBTB12, MYH10, DPY19L3, RCC2, LRRC41, APEX1, IGF2BP3, NID2, SOX4, PHF13, ARF3, CDC42BPB, XXYLT1, DDX42, SPPL3, HNRNPK, LAMB1, LASP1, LRRC4C, MYO9B, POLR2A, SF3B2, PCGF2, NT5DC2,
TBC1D16, RUSF1, CAD, HDAC2, VGLL4, TRIM44, AJUBA, NECTIN2, GNB3, SERPINH1, RTL5, SEPTIN7, ANKRD11, EXOC7, CHST14, ASIC1, TLNRD1, LIMD2, PJA1, CNPY3, GANAB, TIA1, HAPLN4, ZC2HC1A, FZD2,
STRN4, ELAVL1, SH3PXD2B, PABPC4L, CBX2, SUCO, ARHGEF10, PYCR1, SKI, ARMCX2, CUL7, MEX3D, ARID1A, ARMCX6, ZNF512B, JAG1, NOL4L, FAM168B, SPIN4, SPTAN1, CD276, CSK, TCF7L1, FBXL19, WASF1,
ANKS6, TMEM98, TRAF4, NINL, MAGEL2, HMGN1, B4GALNT4, SMARCD1, SMARCB1, PCNX3, ZNF697, EFS, GPR173, COLGALT1, NCS1, GPX7, UBTD2, COL5A1, CHSY1, DVL2, ARHGAP1, BCORL1, CCDC8, KCTD10, GDF6,
PTPRF, CCDC102A, SEPHS1, SLC39A7, DCHS1, MAPRE1, ARID3A, YWHAQ, TNPO2, SRGAP2, UBAP2L, JADE3, KIF3C, PLEKHA8, ISYNA1, PDIA3, NIPSNAP1, CASK, SMARCA1, DACT1, DSC3, PNMA1, ILF3, PURG, SCRN1,
GNA12, SEMA5A, NAV2, IGSF3, EHMT2, EPHB2, KHSRP, KIAA0753, ADGRL2, AMOTL2, CSNK2A2, PACS1, LPAR2, H3-3A, RNF145, NRAS, DHX9, PCDH7, LUZP1, STK36, SPRING1, NLGN4X, TRIM28, FKBP10, PAPSS1,
PRDM11, B3GALNT1, COL18A1, E2F3, CNN2, SEC63, MGAT3, ARCN1, EML4, C5orf24, RAB31, MOV10, HNRNPA3, LARP1, PTPRA, MYRF, GPSM1, NEK6, KDM5B, NSMF, NDN, KDELR1, XPNPEP1, SS18, NRSN2

Transcription factor: ZNF618 (zinc finger protein 618)
